Plectin-related limb-girdle muscular dystrophy R17
Homo sapiens, Orphanet rare diseases and associated genes

A form of limb-girdle muscular dystrophy characterized by proximal muscle weakness presenting in early childhood (with occasional falls and difficulties in climbing stairs) and a progressive course resulting in loss of ambulation in early adulthood. Muscle atrophy and multiple contractures have also been reported in rare cases.

Identifier: ORPHA:254361
Parent terms: is a Autosomal recessive limb-girdle muscular dystrophy; is a Qualitative or quantitative defects of plectin

Associated genes (1):
- PLEC (plectin): disease-causing germline mutation(s), PMID:20301582
